Organism: Homo sapiens
Source: Harmonizome dataset COMPARTMENTS Curated Protein Localization Evidence Scores
Set type: cellular component
Association: protein-cellular component associations by integrating evidence from manual literature curation
Measurement: association by literature curation

Genes (238):
GABRA2, SMDT1, GPAA1, B3GNT1, SLC37A4, SPPL2B, SPPL2C, SPPL2A, DERL3, LEMD2, INSIG1, MCU, ASPH, PGAP3, COA3, COA1, TMEM70, COX18, SREBF2, G6PC1, DERL2, DERL1, STEAP2, SGMS1, SGMS2,
CLN3, SLC66A1, VOPP1, ABCD1, UBIAD1, PEX11B, CREB3, MICU1, DHRS9, EMC4, EMC6, EMC7, EMC1, EMC2, EMC3, EMC8, EMC9, PEX11A, PEX10, ETFDH, MCUR1, INSIG2, ABCB10, UBXN8, MUL1,
RER1, TMEM11, DOLK, TAPBP, CSGALNACT2, CSGALNACT1, MAN1C1, ACER3, ACER2, SPCS1, TECR, ELOVL1, ELOVL4, MCUB, MMGT1, PEX12, SLC25A17, A4GALT, RTN2, RTN4, EMC10, ERN1, MFF, MARCHF6, PEX16,
BNIP3, SARAF, SLC8B1, DMPK, PEX3, SELENOS, SLC22A17, PIGU, PIGT, PIGS, PIGK, PEX13, DCSTAMP, LARGE1, SGPL1, BSCL2, ENTPD4, CHST12, ANKLE2, RHOT2, PCSK7, ABCB9, SYP, PEX11G, ESYT3,
ITM2B, FIS1, RHOT1, ESYT1, ESYT2, RTN1, TRABD2A, OXA1L, HM13, QSOX1, ABCB6, STIM1, CHST2, SLC27A5, SLC27A2, TBC1D20, CHST5, SPPL3, AMFR, TAP2, SAMD8, CHST4, GDAP1, TAP1, FUNDC1,
HLA-DQA1, DPM3, TIMM17A, GOLGA7, ZDHHC9, CALR, LRIT1, HLA-DQA2, BNIP1, DOLPP1, WFS1, DPAGT1, TIMM23, EXT1, CPT1A, EDEM1, PEX2, RHBDD1, HLA-DPB1, BCAP31, LBR, MGARP, PINK1, PKD2, MBOAT4,
ECE1, HSPA5, CANX, TMEM163, SEC61A1, HLA-DQB2, GALNT2, HLA-DQB3, MFN2, HLA-DQB1, HLA-C, HLA-E, HLA-B, PPOX, FITM2, TIMM17B, CD74, LEMD3, HLA-DRB5, HLA-DRB4, HLA-DRB1, HLA-DRB3, HLA-DRA, HLA-F, HLA-DPA1,
SYNE4, HLA-G, HLA-A, L2HGDH, BAK1, SYPL2, TOMM40, DGAT2, VAMP5, P2RX6, SYPL1, P2RX4, SYNPR, P2RX7, P2RX1, P2RX3, SLC39A13, P2RX2, P2RX5, ST8SIA2, CUX1, SYNJ2BP, ST8SIA5, ST8SIA1, ELOVL6,
RNF180, ST8SIA4, SUN1, BET1L, FITM1, ST6GALNAC2, ST6GALNAC5, FKBP8, PORCN, ST8SIA6, CACFD1, UPK2, MFNG, SACM1L, ST3GAL4, LFNG, DPM2, SSR3, BID, B4GALNT1, B4GALNT2, ST8SIA3, RFNG, EXT2, ST6GAL1,
PEX26, IRAG2, ST3GAL5, ST3GAL6, ST3GAL1, ST3GAL2, ST3GAL3, EXTL3, RRBP1, EXTL2, EXTL1, ARMCX3, CYP2E1

Gene list: intrinsic component of organelle membrane
The component of the organelle membrane consisting of the gene products that have some covalently attached part (e.g. peptide sequence or GPI anchor) which spans or is embedded in one or both leaflets of the membrane. (Gene Ontology, GO_0031300)
